Organism: Homo sapiens
Source: ChEA3 tissue library, lymphatic
Content: genes co-expressed with the factor in samples of this tissue

Co-expressed genes (300):
ZNF543, ZNF320, GPALPP1, EFCAB3, ZNF737, ACBD7, ZNF439, ZNF738, ZNF879, ZNF85, ZNF726, ZNF445, ZNF33B, ZNF430, ZNF141, SETX, TBCK, UGT8, IREB2, PHACTR1, DDX6, ZNF721, RELCH, ZBTB6, CEP135,
RPL32P3, YWHAQP5, AC074141.3, ORC4, ASB14, CTC-281F24.3, KLC3, CA6, MTMR4, ZNF197, ZFP3, CWF19L2, FAABTP, RP5-1198O20.5, ZSCAN22, ZNF585B, RP11-386I23.1, USP9YP3, FANCF, GS1-124K5.2, ZNF681, GMEB1, ZNF594, XKR9, ZNF562,
ACTR8, ZFC3H1, ZNF92, ZNF518B, HTN3, NEMF, ZNF780B, ZNF100, ZNF440, ZNF350, SLTM, COA1, GSTCD, CEP295, ATP5MGL, TCEANC2, TCEANC, CLDN20, CCDC62, ZNF624, LMX1B, RESF1, CTR9, TUT4, BTAF1,
TLR6, PGBD2, CCT6B, CEACAM22P, TMEM213, ESR2, RBM23, PSEN1, ZNF227, ZKSCAN5, USF3, ATF7IP, NBR2, ZNF175, KRR1P1, RP11-307A17.2, ZNF549, EPM2AIP1, ZMYM6, BOD1L1, ARL17B, ZNF827, ANKRD62, BBIP1, ZNF432,
CFAP418, AC008565.1, TASL, ZNF24, CENPC, MYCBP2, ZNF814, NUTM2G, HMGB1P14, ZNF546, GUF1, RNF223, ZNF180, C1orf167, HEATR6, SYNRG, SETDB2, FOXL2NB, LRRC18, KCNV1, RRP8, ZNF790, TNRC6B, EIF4A2P2, RP11-454F8.2,
ZNF542P, AGBL4, ZNF563, NAA15, RGS17P1, HNRNPA3P15, TLK1, MDGA1, CNTRL, RGR, CTD-2262B20.1, ANKRD44, TTC21A, TMEM232, RP11-111M22.2, ZNF226, CRYBB2P1, ZNF268, OGA, DMXL1, CHD2, ZNF493, ZIK1, AKAP9, DIDO1,
CAMK1D, SLC14A2, ESCO1, ZSCAN29, IFT88, ZNF776, SDE2, ZBTB3, KRABD5, MAVS, ZNF716, CLN8, SP100, HSF5, LPAR5, BNIP3P28, SUDS3, ZNF107, NEK4, PPM1K, OR7D2, BLOC1S6, ICE2, ZNF157, ZNF678,
RP11-597D13.7, SHISAL2A, CTDSPL2, IMPG2, HMGA1P2, DPP8, ZNF708, PIK3CG, RAB5CP1, SPDYE3, ZNF506, ZNF611, EFCAB5, THAP5, ZNF441, NXNL2, KDM4C, ZNF501, MAGEA10, INTS2, RUNDC1, NGLY1, RP3-468K18.6, TRAPPC11, AP1S3,
MTBP, CTD-2521M24.4, NUCLEOLINP1, LGSN, PANO1, RP11-30L15.4, PLA2G2C, KCTD18, ZNF418, ZNF292, RP5-1049G16.4, RNF111, LNPEP, DCLRE1C, ZNF714, RP5-1000K24.2, SMG1, ERN2, SEC14L3, PPIP5K2, NSD3, DNAJC16, TRANK1, CHD9, RP11-33O4.2,
HYKK, CTD-2522E6.4, LCN15, RP11-453N18.1, RPL7AP10, ZNF121, CYP4F8, ZNF66, TMEM212, PIKFYVE, ACSF3, PDE6A, FRRS1L, TEX10, SPATA21, SLC5A5, RP11-322D14.1, AC012513.4, AVL9, SRSF12, AC074019.2, PCF11, ZNF233, PIGHP1, ZNF528,
SBNO1, SMTNL1, GPATCH2, SLC24A2, TDRD12, TRIM38, RP1-37M3.8, TMEM78, SEC22A, AC063976.7, TLR7, ZNF585A, RIT1, AIPL1, PWWP2A, TMPRSS11BNL, SNRNP48, LRRN1, TM4SF20, ZNF826P, ATP2B1, RP11-564A8.8, IARS2P1, SLC13A4, ARRDC5,
CNR2, VTI1A, ZNF660, KIF3A, SCLT1, QRSL1, CTD-2561J22.2, USP9Y, CTB-133G6.1, ZNF284, TOGARAM1, PIGF, GPBP1L1, VPS13C, ZNF567, POU5F2, ORAI2, ZNF674, DEPDC5, SMIM31, MDM4, ITPR1, NFYA, ZFP14, ZNF652

Transcription factor: ZNF606 (zinc finger protein 606)
